PMC3480485 F5
Homo sapiens, Enrichr library PFOCR Pathways 2023

Study: PMC3480485
Set type: genes read from a pathway figure of a published paper
Resource: https://pfocr.wikipathways.org/

Genes (12):
- ATF1 (activating transcription factor 1)
- ATF1-PS
- ATM (ATM serine/threonine kinase)
- ATR (ATR checkpoint kinase)
- BARD1 (BRCA1 associated RING domain 1)
- BLM (BLM RecQ like helicase)
- BRCA2 (BRCA2 DNA repair associated)
- FANCD2 (FA complementation group D2)
- IFNG (interferon gamma)
- MLH1 (mutL homolog 1)
- MSH6 (mutS homolog 6)
- RAD1 (RAD1 checkpoint DNA exonuclease)
